GO term: umbilical cord morphogenesis
Species: Macaca mulatta
Database: Gene Ontology annotations
Description: The process in which the anatomical structures of the umbilical cord are generated and organized. The umbilical cord is an organ or embryonic origin consisting of the 2 umbilical arteries and the one umbilical vein. The umbilical cord connects the cardiovascular system of the fetus to the mother via the placenta.
Identifier: GO:0036304
Parent terms: is a anatomical structure morphogenesis; part of umbilical cord development
Aspect: biological process
Evidence codes: IEA electronic annotation

Genes annotated directly (1):
- HEY2 (hes related family bHLH transcription factor with YRPW motif 2): involved in, IEA
